Organism: Dictyostelium discoideum
Source: Gene Ontology annotations
Aspect: cellular component
Evidence codes: IBA biological aspect of ancestor

Genes annotated directly (1):
- DDB_G0281111 (hypothetical protein): part of, IBA

GO term: FNIP-folliculin RagC/D GAP
A heterodimeric complex that functions as a GTPase-Activating Protein (GAP) Complex for members of the Rag family of GTPases. In the budding yeast, this complex contains Lst4 and Lst7, while the orthologous mammalian complex contains follicular (FLCN) and either follicular interacting protein 1 (FNIP1) or FNIP2.
Identifier: GO:1990877
Synonyms: BFC complex; FLCN-FNIP1 complex; FLCN-FNIP2 complex; FNIP-Folliculin RagC/D GAP complex; Lst4-Lst7 complex
Parent terms: is a GTPase activator complex
